Organism: Homo sapiens
Source: Harmonizome dataset COMPARTMENTS Text-mining Protein Localization Evidence Scores
Set type: cellular component
Association: protein-cellular component associations from automated text-mining of biomedical literature
Measurement: association by text-mining

Genes (124):
TSC2 TSC1 MTOR RHEB RPS6KB1 AKT1 EIF4EBP1 RPTOR RPS6 TBC1D7 FLCN PTEN DDIT4 PKD1 STK11 PKD1P6 RICTOR VEGFD NF1 FBXO45 EIF4E MYCBP2 RHEBL1 TNS1 NGDN
RAP1GAP EMX1 INS ZNF189 RALGAPA2 IRS1 RPS6KA1 EEF2 OGG1 EIF4G1 RAB26 DOCK7 MLST8 P2RY4 CASKIN1 ST7 CCDC26 EEF2K GFAP TFE3 CCND1 RAC2 RRAGB BEX3 RRAGA
DEPTOR PRR5L AKT1S1 INSR IGF1 CDKN1B PCDH19 PHLDB1 UBE3A RAB28 DDIT4L PPP4R3A CAMKK2 NFYA TFAP4 FAM161B TRAF7 FNIP2 FH EREG FNIP1 SH3BP4 MLANA RPS6KB2 RBFOX3
FBXW5 ARHGAP8 PCDH10 PIK3CA GRB10 TNFAIP8 TP53 FOXO1 RB1CC1 RTEL1 SESN1 RDX ZHX2 MAP4K3 MBOAT4 NPTX1 STAT3 ATIC VEGFA GRM5 SERPINA3 MMP15 ULK2 RABEP1 ACOT13
HERC1 FBXO32 ACAP3 HMGCR SMUG1 CRB3 IMMP2L CDC16 CDK2 EZR RPE NF2 MITF POMC FOXP2 LINGO1 PPP1R15A P2RY1 CCL24 MAP1LC3B MMP17 THEM4 TPT1 MRPL49

Gene set: tsc1-tsc2 complex
A protein complex consisting of at least tumerin and hamartin; its formation may regulate hamartin homomultimer formation. The complex acts as a GTPase activating protein (GAP) for the small GTPase (Rheb), and inhibits the TOR signaling pathway. (Gene Ontology, GO_0033596)
